# Endometrial precursor cell, Embryoid body

Organism: Mus musculus
Source: CellMarker 2.0
Tissue: Embryoid body
Condition: normal

Marker genes (2):
- Cd9 (CD9 antigen): experiment (PMID 28716123)
- Anpep (alanyl aminopeptidase, membrane): experiment (PMID 28716123)

Papers: Differentiating mouse embryonic stem cells express markers of human endometrium. Reproductive biology and endocrinology : RB&E 2017 (PMID 28716123)
